Organism: Homo sapiens
Source: Enrichr library TargetScan microRNA 2017
Set type: predicted targets of a microRNA
Resource: http://www.targetscan.org/

Genes (773):
CDS2, MPP7, UPK3BL1, ABCF1, CEP126, SASH1, MEIS2, PSD3, SLC26A11, MYCL, GFI1, KIF1B, DENND11, HOXB8, PELI1, TXLNA, NHEJ1, RBBP8NL, NRXN3, CYB561, RBM33, EML1, KCNE1, PLPP2, KIAA0232,
FAT2, ASB6, S1PR1, TNNI1, APBB2, LBH, KCNQ4, ARSG, GNG7, PDE10A, SPRED2, STK11IP, PNMA8A, RAP1GAP, CHST6, SBK1, CD93, SLC39A13, CCNG2, PPM1A, ABCD1, ATP8B1, DCAF12L2, TLX2, BSDC1,
ARHGAP39, SLCO3A1, RBM19, NBPF11, LDLRAD2, CD3E, CD5, CLN5, SPNS2, CABP1, SLC35E2A, MCM3, DSTYK, NYAP1, ZIC1, ZNF439, CACNG8, CUX1, MECP2, ELFN2, ECE1, PDPR, NADSYN1, STUM, RGS6,
TMEM158, PKP1, BRINP2, ELAVL2, DRAXIN, INTS15, ARRDC2, SOBP, CYLD, NTRK2, SIN3B, ZBTB40, SFN, AP2A2, ZSWIM7, HMGXB3, TNXB, H2AZ2, TBC1D3H, ULBP1, PBX1, NPLOC4, SNX29, CNNM3, PDPK1,
CDC50B, MIMS1, ELAVL1, ST8SIA5, WIZ, CFAP97D1, ZNF837, DLX3, GPR55, TSPEAR, SENP5, SH3RF3, XPO5, NKX2-5, PLXND1, C10orf105, CEP112, CCZ1, RIMKLA, ERAP1, MAP3K21, GALNT10, IFT54, WASF2, FAHD1,
INS, CATSPER3, IRF4, ABL1, GREB1, SALL3, TNFRSF13B, OSBPL2, FRA10AC1, E2F2, MYH13, TMEM215, GYPE, NUTM2G, GNA15, RCOR1, STAM2, DMRTA2, ITPKB, TBC1D3, RUSC2, HMGN4, BAIAP2L1, GNL3L, PXK,
CDIP1, SPAG9, CHFR, AKAP5, HIC2, POLH, NECTIN4, LMLN, CLEC16A, GPR162, SSH1, MNX1, SHPRH, PDK2, MAMLD1, BCL2L13, CSNK1D, KIF1A, BCKDHA, GRID2IP, BHLHE22, RHOBTB2, D2HGDH, PRDM9, KIF2B,
ZNF317, CNGA2, LYNX1, GTF2H5, RPS6KA2, ZNF80, IBA57, ALDH3B2, FAM174C, OLFML2A, ARL8B, SLC7A4, JMJD4, TSHZ2, RTL10, SRGAP3, SAMD13, ACHE, TMEM115, OTX2, RNASE6, ITPK1, CBL, EXOSC2, SHC3,
ZFHX2, DCAF11, ROBO2, SNX8, CAVIN1, KCNJ15, TET3, CREB3L2, STPG1, EIF4G3, CDR2, KATNIP, NCF2, ZNF766, PSTPIP1, CACNA1C, ZNF555, STEAP3, CHRNG, SERINC5, CALML4, KHSRP, CELSR1, CARHSP1, ZBED3,
OCM2, DNMBP, ICAM4, KDM4B, ZSWIM4, UNC119B, SEMA6D, CDIN1, SLC35D1, CDC42BPA, BTBD7, TYW1, IRX5, PLEK, PLEKHG7, ANKRD11, NAA38, SIRAL2, ZNF585B, DTYMK, PPP2R2C, CBX5, MRPL57, CXCL12, DCLK1,
NDOR1, LRRFIP1, ARFGAP1, CEBPD, MIDN, ATP5MF-PTCD1, MCMDC2, CPD, SP5, CSMD2, AKAP10, AHDC1, EIF3G, VAPB, TRIM15, HOOK3, ABCA2, RRBP1, C3orf18, ZFAND3, PANX2, CTNS, DNAJC25-GNG10, C11orf86, NWD2,
SFRP1, KSR2, ATXN7L3, MYO1C, CCR5, BTK, PAQR6, OSBPL8, ARF6, LRRC27, C11orf96, COL5A1, FAM216B, AP5S1, TOLLIP, ZDHHC1, FRMD4A, PKN1, G0S2, BTRC, SPTBN1, SERPINF2, HIP1R, ISL2, GNPTG,
H2AX, AP3M1, PGM2L1, NUBP1, LYST, VCX, GYG2, GGT6, ELL, PLCXD1, FLYWCH1, HINFP, TERT, KLF16, SUGP2, USP6NL, ADCY6, ZFTA, FKRP, SRCIN1, IL33R, RUNDC1, TBL1X, RPTOR, TIMM22,
PCDHA9, TBC1D3C, BTBD3, TRAF3IP2, NAV2, RALGPS1, TBX3, SLC25A24, GPR158, DIRAS2, MSL1, GPD1, LINC02915, TBC1D31, TBC1D3F, WWP2, DCUN1D4, FOXK1, AP5Z1, KCTD12, GPNMB, BNC2, DPF3, CD2BP2, LHFPL3,
KCTD15, DACT3, PKIG, SMIM12, CLYBL, RP9, ADAMTS14, RTL3, PLEKHG5, PKIA, UBE2O, RNF112, FMNL3, ENC1, ZNF592, MCTP1, RASSF2, GALM, SEC61A2, UTP15, F2RL3, GABRD, SLC1A4, FADS2, KREMEN1,
PML, KLHL12, ZFYVE19, BACC1, SZT2, LSAMP, SHISA2, PKNOX1, TCP11L2, SRGAP1, VCX3A, PARD3B, MED22, ZNF841, BLCAP, NETO1, PCF11, PRDM2, FRMD4B, WNT4, HAPLN1, SCN3B, FBXL18, SEMA3B, RHOV,
SLC6A3, GRIP2, C8G, RTN4RL1, KLHL25, MTCL1, ARHGAP1, CNNM2, GRIN3A, PARD6G, ZCCHC14, SLC48A1, SUSD6, ZSCAN2, IL17REL, VDR, GNAL, TMEM235, ORAI2, MAPRE2, PPARA, APOL6, ARRB1, SOCS4, TMEM203,
NUP62, LCMT2, CYBB, ALCAM, SLC44A4, ACVR1C, PLIN5, EPS8L1, TCAIM, CNBP, GIMAP6, TFAP2B, TNRC6B, STARD13, ATP2B3, HDLBP, UNG, NBPF14, C14orf119, MANBA, FRAS1, HIF1AN, GABRA6, INO80, CYP21A2,
BHMT2, GRID1, NBPF1, HNMT, RRP7A, PI4K2A, NPAS2, KMT2D, IPPK, KCNAB3, CCNL2, KLHDC7B, TRAF7, VCX3B, INCA1, PLXNA2, GLG1, ARK2N, SDC1, WBP1L, RFLNA, NHLH2, SLC27A1, EFEMP2, XKR4,
RNF4, KAZN, SNAPC4, RGS9BP, LMNA, SLC6A4, TAB1, GPR26, RNF216, PIK3R1, GRB7, ATP9A, PCMTD2, DAB2IP, GRAMD4, REPIN1, CLGN, UBOX5, ZNF648, ARHGAP31, CNNM4, SOX8, SHISAL1, TSPAN11, TTYH2,
ATXN3L, SLITRK5, GDAP1L1, PSD, C6orf132, ZNF704, TMEM178A, DDRGK1, PIEZO1, STS, PPARD, ANKRD33B, SORL1, INSIG1, SNCB, PLEKHM3, KLB, DVL1, CTNND1, LRRN3, POFUT1, NBPF15, FNBP1, KCTD2, SLC25A4,
NFIX, PALM2AKAP2, TAOK1, CORO2B, TBX1, HCN2, ZNF627, TTLL11, VPS18, SHOX, LMTK2, PREX1, SSNA1, H2AJ, FBXL16, SH2B3, NXNL2, FRS2, CRISPLD2, TBC1D1, RTF1, CORO6, USP13, SV2B, DNAJC13,
NSD2, PTPN1, PDIA3, KLHDC8A, RAB3D, COL26A1, DCAF4L1, SSPN, CBX4, NBPF9, PEPD, RNF24, COL20A1, HECTD4, EN1, ERG, TOR4A, STK35, HNRNPUL2, PER2, ARK2C, ENAH, HLA-DRB3, SEPTIN3, ELOVL5,
DDX19A, TPM3, ITPRIP, BAIAP3, PRDM7, JMJD7, TMEFF2, DPP6, PPP1R12B, SBSPON, INSM2, ZYG11B, ARHGAP28, MTMR3, POLR2J2, ZFTRAF1, MYBL1, DTX3, RALGAPA2, SPATA31J1, NF2, ATP2A3, PITPNM3, DMTF1, MYO16,
CACHD1, SLC35E2B, ZMIZ1, ITGAX, SLC35E1, POM121C, RIC3, FAM149A, TSC1, JPH1, PRKCE, MMP28, BLTP3A, SCAMP4, RSPH1, CALN1, OLIG3, UPF3B, VPS37D, CMBL, IQSEC1, SLC25A14, SNX6, SHANK2, STAU1,
SHOX2, C16orf54, DPF1, MEX3B, KLF11, ADRB1, GNPNAT1, RCC2, NT5E, CYREN, RAB6B, KRT79, GPR61, DAND5, ST6GALNAC4, BMPR2, STAU2, ATG2B, RANBP3, GNG10, ZXDC, NR1I2, ENY2, TIMM50, TIPE1,
GADD45B, STAG3, LIN28A, MBD3, KIAA0930, NWD1, C22orf15, THAP3, RS1, CCZ1B, CDC42BPB, MAFB, RNASEK, MFAP4, MACO1, FRMPD4, TLCD4, FBL, MGLL, PRDM12, SCML4, MDFIC, RIMBP2, GRK3, MXRA8,
RTCB, KY, CDH1, COG4, CD300E, RAX, GPR180, EFNA2, CLN6, TRIOBP, MRPL17, KIF6, TNS3, REPS2, SLC10A2, BICD1, TRIM9, TLCD3B, DCAF17, IFITM10, TSSK6, REXO1L1P, ZNF682, PPP6R1, TRARG1,
CDH12, GPSM1, MATK, PTGIS, ZNF208, TLX3, B3GAT1, TRIP11, PITX1, PRKCB, HTT, FOXC1, MCTP2, CD34, PLCD4, WDR5, UNC93B1, GATAD2A, TMEM80, SEMA6B, COQ7, SLC12A5, SULF2, HOXA13, CREBBP,
BRF1, NUP50, ZC3H4, CRX, KCNJ5-AS1, CDH23, SORD, ZBTB7A, ONECUT2, SPAG16, TBC1D3B, MAML3, CD84, ELAC2, B4GALNT4, PBOV1, SEMA6A, SH3PXD2A, ARHGAP45, FLT4, CCNJL, BCL11B, VWA1, NT5C, ABCG5,
IFITM5, METTL2B, ZNF621, PPM1F, LRRC4, ISY1, NACC1, SLC17A4, TSNARE1, AP1B1, CALU, NNAT, ZDHHC8, CTDSPL, CELF2, DTX2, PRSS46P, FAM169BP, TOR1B, SRP19, PTCD1, JRK, CHMP6

Set: hsa-miR-3615
